# phosphatidylcholine lysophospholipase A1 activity

Organism: Gallus gallus
Source: Gene Ontology annotations
Aspect: molecular function
Evidence codes: IBA biological aspect of ancestor; IEA electronic annotation

Catalysis of the reaction: a 1-acyl-sn-glycero-3-phosphocholine + H2O = a fatty acid + H+ + sn-glycerol 3-phosphocholine.

Genes annotated directly (6):
- ENPP2 (ectonucleotide pyrophosphatase/phosphodiesterase 2): enables, IBA; IEA
- LYPLA1 (lysophospholipase 1): enables, IBA; IEA
- LYPLA2 (lysophospholipase 2): enables, IBA; IEA
- PLB1 (phospholipase B1): enables, IEA; IBA
- PNPLA6 (patatin like phospholipase domain containing 6): enables, IEA; IBA
- PNPLA7 (patatin like phospholipase domain containing 7): enables, IEA; IBA

Genes annotated directly: enables, IEA (6):
GDE1 LIPC PLA2G4A ABHD12 PLA2G4F ASPG

Identifier: GO:0004622
Synonyms: phosphatidylcholine lysophospholipase A1-type activity
Parent terms: is a lysophospholipase A1 activity
